RARA (retinoic acid receptor alpha)
Homo sapiens, TFLink, small-scale evidence

Targets (124):
- HOXA4 (homeobox A4): chromatin immunoprecipitation assay, inferred by curator [GTRD, ORegAnno, PAZAR, TRED]; PMID 17202159, 18971253, 27924024, 26578589
- HES1 (hes family bHLH transcription factor 1): chromatin immunoprecipitation assay, inferred by curator [GTRD, ReMap, TRED]; PMID 29126285, 27924024, 17202159
- FBP2 (fructose-bisphosphatase 2): inferred by curator [TRED]; PMID 17202159
- TNFRSF1B (TNF receptor superfamily member 1B): chromatin immunoprecipitation assay, inferred by curator [GTRD, ReMap, TRED]; PMID 29126285, 27924024, 17202159
- GPRC5A (G protein-coupled receptor class C group 5 member A): chromatin immunoprecipitation assay, inferred by curator [GTRD, HTRI, ORegAnno, PAZAR, TFe_via_DoRothEA]; PMID 22458515, 26578589, 18971253, 27924024, 19279407, 22900683
- NEDD9 (neural precursor cell expressed, developmentally down-regulated 9): chromatin immunoprecipitation assay, inferred by curator [GTRD, TRED]; PMID 27924024, 17202159
- NCOA1 (nuclear receptor coactivator 1): chromatin immunoprecipitation assay, inferred by curator [GTRD, ReMap, TRED]; PMID 29126285, 27924024, 17202159
- SMPD1 (sphingomyelin phosphodiesterase 1): chromatin immunoprecipitation assay, inferred by curator [GTRD, ReMap, TRED]; PMID 29126285, 27924024, 17202159
- CXCR5 (C-X-C motif chemokine receptor 5): chromatin immunoprecipitation assay, electrophoretic mobility shift assay, inferred by curator [HTRI, TRRUST]; PMID 29087512, 14993281, 22900683
- NR1I3 (nuclear receptor subfamily 1 group I member 3): chromatin immunoprecipitation assay, electrophoretic mobility shift assay, inferred by curator [GTRD, HTRI, TRRUST]; PMID 22900683, 29087512, 27924024, 20211151
- CD38 (CD38 molecule): chromatin immunoprecipitation assay, inferred by curator [GTRD, TRED]; PMID 27924024, 17202159
- PLAAT4 (phospholipase A and acyltransferase 4): chromatin immunoprecipitation assay, inferred by curator [GTRD, ORegAnno, PAZAR, TRED]; PMID 17202159, 18971253, 27924024, 26578589
- TGFB2 (transforming growth factor beta 2): chromatin immunoprecipitation assay, inferred by curator [GTRD, TRED]; PMID 27924024, 17202159
- RPE65 (retinoid isomerohydrolase RPE65): inferred by curator [TRED]; PMID 17202159
- ELF4 (E74 like ETS transcription factor 4): chromatin immunoprecipitation assay, inferred by curator [GTRD, ReMap, TRED]; PMID 29126285, 27924024, 17202159
- NKX2-1 (NK2 homeobox 1): chromatin immunoprecipitation assay, inferred by curator [GTRD, TRED]; PMID 27924024, 17202159
- S100A9 (S100 calcium binding protein A9): chromatin immunoprecipitation assay, inferred by curator [GTRD, TRED]; PMID 27924024, 17202159
- VEGFA (vascular endothelial growth factor A): chromatin immunoprecipitation assay, inferred by curator [GTRD, ReMap, TRED]; PMID 29126285, 27924024, 17202159
- GADD45B (growth arrest and DNA damage inducible beta): chromatin immunoprecipitation assay, inferred by curator [GTRD, ReMap, TRED]; PMID 29126285, 27924024, 17202159
- POU1F1 (POU class 1 homeobox 1): inferred by curator [TRED]; PMID 17202159
- NCOR1 (nuclear receptor corepressor 1): chromatin immunoprecipitation assay, inferred by curator [GTRD, TRED]; PMID 27924024, 17202159
- STRA6 (signaling receptor and transporter of retinol STRA6): chromatin immunoprecipitation assay, inferred by curator [GTRD, TRED]; PMID 27924024, 17202159
- HOXA7 (homeobox A7): chromatin immunoprecipitation assay, inferred by curator [GTRD, ORegAnno, PAZAR, TRED]; PMID 17202159, 18971253, 27924024, 26578589
- AR (androgen receptor): inferred by curator [TRED]; PMID 17202159
- POU5F1 (POU class 5 homeobox 1): inferred by curator [TRED]; PMID 17202159
- ETS1 (ETS proto-oncogene 1, transcription factor): chromatin immunoprecipitation assay, inferred by curator [FANTOM4_via_DoRothEA, GTRD, ORegAnno, PAZAR, TRED, TRRUST]; PMID 26578589, 20211142, 18971253, 27924024, 11327309, 17202159 and 1 more
- HNF1A (HNF1 homeobox A): chromatin immunoprecipitation assay, inferred by curator [GTRD, TRED]; PMID 27924024, 17202159
- TGM1 (transglutaminase 1): inferred by curator [TRED]; PMID 17202159
- ALB (albumin): chromatin immunoprecipitation assay, inferred by curator [GTRD, TRED]; PMID 27924024, 17202159
- AREG (amphiregulin): chromatin immunoprecipitation assay, inferred by curator [GTRD, ReMap, TRED]; PMID 29126285, 27924024, 17202159
- FGFBP1 (fibroblast growth factor binding protein 1): inferred by curator [TRRUST]; PMID 11077050, 29087512
- SERPINF1 (serpin family F member 1): chromatin immunoprecipitation assay, inferred by curator [GTRD, TRED]; PMID 27924024, 17202159
- TNFAIP2 (TNF alpha induced protein 2): chromatin immunoprecipitation assay, inferred by curator [GTRD, HTRI, ReMap, TRED]; PMID 29126285, 21310893, 27924024, 17202159, 22900683
- CXCL8 (C-X-C motif chemokine ligand 8): chromatin immunoprecipitation assay, inferred by curator [GTRD, TRED]; PMID 27924024, 17202159
- INS (insulin): inferred by curator [TRED]; PMID 17202159
- THBD (thrombomodulin): chromatin immunoprecipitation assay, inferred by curator [GTRD, ReMap, TRRUST]; PMID 29126285, 9269772, 11036068, 27924024, 29087512
- GREB1 (growth regulating estrogen receptor binding 1): chromatin immunoprecipitation assay, inferred by curator [GTRD, IntAct_via_DoRothEA, ReMap]; PMID 24234451, 29126285, 27924024, 25303530
- GADD45A (growth arrest and DNA damage inducible alpha): chromatin immunoprecipitation assay, inferred by curator [GTRD, TRED]; PMID 27924024, 17202159
- NCOA2 (nuclear receptor coactivator 2): chromatin immunoprecipitation assay, inferred by curator [GTRD, TRED]; PMID 27924024, 17202159
- UGT1A10 (UDP glucuronosyltransferase family 1 member A10): inferred by curator [TRED]; PMID 17202159
- IL2 (interleukin 2): inferred by curator [TRED]; PMID 17202159
- MYC (MYC proto-oncogene, bHLH transcription factor): chromatin immunoprecipitation assay, inferred by curator [GTRD, IntAct_via_DoRothEA]; PMID 24234451, 27924024, 25303530
- RARA (retinoic acid receptor alpha): chromatin immunoprecipitation assay, inferred by curator [GTRD, ORegAnno, PAZAR, ReMap, TRED]; PMID 29126285, 26578589, 18971253, 27924024, 17202159
- HOXD4 (homeobox D4): inferred by curator [ORegAnno, PAZAR, TRED]; PMID 17202159, 18971253, 26578589
- MACROD1 (mono-ADP ribosylhydrolase 1): chromatin immunoprecipitation assay, inferred by curator [GTRD, ReMap, TRRUST]; PMID 27924024, 29087512, 29126285, 19698236
- NRIP1 (nuclear receptor interacting protein 1): chromatin immunoprecipitation assay, inferred by curator [GTRD, HTRI, TRED]; PMID 21310893, 17202159, 27924024, 22900683
- TPO (thyroid peroxidase): chromatin immunoprecipitation assay, electrophoretic mobility shift assay, inferred by curator [GTRD, HTRI, TRED]; PMID 17202159, 27924024, 22900683, 14725900
- HSD17B1 (hydroxysteroid 17-beta dehydrogenase 1): inferred by curator [TRED]; PMID 17202159
- SOS1 (SOS Ras/Rac guanine nucleotide exchange factor 1): chromatin immunoprecipitation assay, inferred by curator [GTRD, ReMap, TRED]; PMID 29126285, 27924024, 17202159
- PCK1 (phosphoenolpyruvate carboxykinase 1): chromatin immunoprecipitation assay, inferred by curator [GTRD, ORegAnno, PAZAR, TRED]; PMID 17202159, 18971253, 27924024, 26578589
- RARB (retinoic acid receptor beta): chromatin immunoprecipitation assay, inferred by curator [GTRD, ORegAnno, PAZAR, TRED, TRRUST]; PMID 10629091, 26578589, 18971253, 27924024, 17202159, 29087512
- HOXA1 (homeobox A1): chromatin immunoprecipitation assay, inferred by curator [GTRD, IntAct_via_DoRothEA, ORegAnno, PAZAR, ReMap, TRED]; PMID 29126285, 24234451, 26578589, 25303530, 18971253, 27924024 and 1 more
- JUN (Jun proto-oncogene, AP-1 transcription factor subunit): chromatin immunoprecipitation assay, inferred by curator [GTRD, ReMap, TRED]; PMID 29126285, 27924024, 17202159
- MUC5AC (mucin 5AC, oligomeric mucus/gel-forming): inferred by curator [TRED, TRRUST]; PMID 17202159, 11171071, 29087512
- CDK7 (cyclin dependent kinase 7): inferred by curator [TRED]; PMID 17202159
- TMSB10 (thymosin beta 10): chromatin immunoprecipitation assay, inferred by curator [GTRD, ReMap, TRED]; PMID 29126285, 27924024, 17202159
- THPO (thrombopoietin): inferred by curator [TRED]; PMID 17202159
- ANGPTL4 (angiopoietin like 4): chromatin immunoprecipitation assay, inferred by curator [GTRD, TRED]; PMID 27924024, 17202159
- MAOB (monoamine oxidase B): chromatin immunoprecipitation assay, electrophoretic mobility shift assay, inferred by curator [GTRD, HTRI, TRRUST]; PMID 19401466, 22900683, 29087512, 27924024
- IBSP (integrin binding sialoprotein): inferred by curator [TRED]; PMID 17202159
- RARG (retinoic acid receptor gamma): chromatin immunoprecipitation assay, inferred by curator [GTRD, ORegAnno, PAZAR, ReMap, TRED]; PMID 29126285, 26578589, 18971253, 27924024, 17202159
- NCOA3 (nuclear receptor coactivator 3): chromatin immunoprecipitation assay, inferred by curator [GTRD, ReMap, TRED]; PMID 29126285, 27924024, 17202159
- BCL2 (BCL2 apoptosis regulator): chromatin immunoprecipitation assay, inferred by curator [GTRD, ReMap, TRED]; PMID 29126285, 27924024, 17202159
- CRABP1 (cellular retinoic acid binding protein 1): inferred by curator [TRRUST]; PMID 29087512, 18000064
- PLAU (plasminogen activator, urokinase): chromatin immunoprecipitation assay, inferred by curator [GTRD, TRED, TRRUST]; PMID 17202159, 10361124, 29087512, 27924024
- TCF7 (transcription factor 7): chromatin immunoprecipitation assay, inferred by curator [GTRD, TRED]; PMID 27924024, 17202159
- PML (PML nuclear body scaffold): chromatin immunoprecipitation assay, inferred by curator [GTRD, TRED]; PMID 27924024, 17202159
- PNRC1 (proline rich nuclear receptor coactivator 1): chromatin immunoprecipitation assay, inferred by curator [GTRD, ReMap, TRED]; PMID 29126285, 27924024, 17202159
- ESR1 (estrogen receptor 1): chromatin immunoprecipitation assay, inferred by curator [GTRD, TRED]; PMID 27924024, 17202159
- SFTPB (surfactant protein B): chromatin immunoprecipitation assay, inferred by curator [GTRD, TRED, TRRUST]; PMID 10070102, 17202159, 29087512, 27924024
- IL6 (interleukin 6): chromatin immunoprecipitation assay, inferred by curator [GTRD, TRED]; PMID 27924024, 17202159
- ABCC3 (ATP binding cassette subfamily C member 3): chromatin immunoprecipitation assay, inferred by curator [GTRD, TRRUST]; PMID 29087512, 27924024, 17272513
- CDH13 (cadherin 13): chromatin immunoprecipitation assay, inferred by curator [GTRD, TRED]; PMID 27924024, 17202159
- PLAT (plasminogen activator, tissue type): chromatin immunoprecipitation assay, inferred by curator [GTRD, HTRI, ORegAnno, PAZAR, TRED]; PMID 19538480, 26578589, 18971253, 27924024, 17202159, 22900683
- FGFR1 (fibroblast growth factor receptor 1): chromatin immunoprecipitation assay, inferred by curator [GTRD, TRED]; PMID 27924024, 17202159
- STAT5B (signal transducer and activator of transcription 5B): chromatin immunoprecipitation assay, inferred by curator [GTRD, ReMap, TRED]; PMID 29126285, 27924024, 17202159
- STAT3 (signal transducer and activator of transcription 3): chromatin immunoprecipitation assay, inferred by curator [GTRD, ReMap, TRED]; PMID 29126285, 27924024, 17202159
- CETP (cholesteryl ester transfer protein): inferred by curator [TRED]; PMID 17202159
- MIF (macrophage migration inhibitory factor): chromatin immunoprecipitation assay, inferred by curator [GTRD, TRED]; PMID 27924024, 17202159
- CYP26A1 (cytochrome P450 family 26 subfamily A member 1): chromatin immunoprecipitation assay, inferred by curator [GTRD, ORegAnno, PAZAR, TRED]; PMID 17202159, 18971253, 27924024, 26578589
- GNRH2 (gonadotropin releasing hormone 2): inferred by curator [TRRUST]; PMID 17451432, 29087512
- GADD45G (growth arrest and DNA damage inducible gamma): inferred by curator [TRED]; PMID 17202159
- KLF5 (KLF transcription factor 5): chromatin immunoprecipitation assay, inferred by curator [GTRD, TRED]; PMID 27924024, 17202159
- ALPP (alkaline phosphatase, placental): inferred by curator [TRED]; PMID 17202159
- TG (thyroglobulin): chromatin immunoprecipitation assay, inferred by curator [GTRD, TRED]; PMID 27924024, 17202159
- TGFB1 (transforming growth factor beta 1): chromatin immunoprecipitation assay, inferred by curator [GTRD, ReMap, TRED]; PMID 29126285, 27924024, 17202159
- ICAM1 (intercellular adhesion molecule 1): chromatin immunoprecipitation assay, inferred by curator [GTRD, ReMap, TRED, TRRUST]; PMID 29126285, 1355009, 27924024, 17202159, 29087512
- SCD (stearoyl-CoA desaturase): chromatin immunoprecipitation assay, inferred by curator [GTRD, ReMap, TRED, TRRUST]; PMID 29126285, 27924024, 11397803, 17202159, 29087512
- AMH (anti-Mullerian hormone): chromatin immunoprecipitation assay, inferred by curator [GTRD, TRED]; PMID 27924024, 17202159
- SMARCA2 (SWI/SNF related BAF chromatin remodeling complex subunit ATPase 2): chromatin immunoprecipitation assay, inferred by curator [GTRD, TRED]; PMID 27924024, 17202159
- HCK (HCK proto-oncogene, Src family tyrosine kinase): chromatin immunoprecipitation assay, inferred by curator [GTRD, ReMap, TRRUST]; PMID 27924024, 29087512, 29126285, 21993313
- PRKCA (protein kinase C alpha): inferred by curator [TRED, TRRUST]; PMID 11525643, 17202159, 29087512
- ABCB1 (ATP binding cassette subfamily B member 1): inferred by curator [TRED]; PMID 17202159
- CYP19A1 (cytochrome P450 family 19 subfamily A member 1): chromatin immunoprecipitation assay, inferred by curator [GTRD, TRED]; PMID 27924024, 17202159
- ANXA8 (annexin A8): chromatin immunoprecipitation assay, inferred by curator [GTRD, TRRUST]; PMID 1313714, 29087512, 27924024
- GATD3 (glutamine amidotransferase class 1 domain containing 3): inferred by curator [TRED]; PMID 17202159
- MUC1 (mucin 1, cell surface associated): chromatin immunoprecipitation assay, inferred by curator [GTRD, ReMap, TRED]; PMID 29126285, 27924024, 17202159
- MYCN (MYCN proto-oncogene, bHLH transcription factor): inferred by curator [TRED]; PMID 17202159
- HOXB4 (homeobox B4): inferred by curator [ORegAnno, PAZAR, TRED]; PMID 17202159, 18971253, 26578589
- ASB2 (ankyrin repeat and SOCS box containing 2): chromatin immunoprecipitation assay, inferred by curator [GTRD, TRED]; PMID 27924024, 17202159
- CYP1A1 (cytochrome P450 family 1 subfamily A member 1): chromatin immunoprecipitation assay, inferred by curator [GTRD, ReMap, TRRUST]; PMID 29126285, 29087512, 15325265, 27924024
- NCOR2 (nuclear receptor corepressor 2): chromatin immunoprecipitation assay, inferred by curator [GTRD, ReMap, TRED]; PMID 29126285, 27924024, 17202159
- CDKN1A (cyclin dependent kinase inhibitor 1A): chromatin immunoprecipitation assay, inferred by curator [GTRD, TRED, TRRUST]; PMID 10356361, 17202159, 29087512, 27924024
- KRT19 (keratin 19): chromatin immunoprecipitation assay, inferred by curator [GTRD, TRED]; PMID 27924024, 17202159
- S100A8 (S100 calcium binding protein A8): inferred by curator [TRED]; PMID 17202159
- SMARCA1 (SNF2 related chromatin remodeling ATPase 1): chromatin immunoprecipitation assay, inferred by curator [GTRD, TRED]; PMID 27924024, 17202159
- HNF1B (HNF1 homeobox B): inferred by curator [TRED]; PMID 17202159
- MUC4 (mucin 4, cell surface associated): inferred by curator [TRED]; PMID 17202159
- MYH6 (myosin heavy chain 6): inferred by curator [TRED]; PMID 17202159
- TFF1 (trefoil factor 1): chromatin immunoprecipitation assay, inferred by curator [GTRD, IntAct_via_DoRothEA]; PMID 24234451, 27924024, 25303530
- KHSRP (KH-type splicing regulatory protein): chromatin immunoprecipitation assay, inferred by curator [GTRD, ReMap, TRED]; PMID 29126285, 27924024, 17202159
- PPARG (peroxisome proliferator activated receptor gamma): chromatin immunoprecipitation assay, inferred by curator [GTRD, TRED]; PMID 27924024, 17202159
- CCNA1 (cyclin A1): chromatin immunoprecipitation assay, inferred by curator [GTRD, KEGG_via_DoRothEA, TRRUST]; PMID 11090075, 29087512, 27924024, 27899662
- CRH (corticotropin releasing hormone): inferred by curator [TRRUST]; PMID 19596122, 29087512
- PTHLH (parathyroid hormone like hormone): chromatin immunoprecipitation assay, inferred by curator [GTRD, TRED]; PMID 27924024, 17202159
- GSTP1 (glutathione S-transferase pi 1): chromatin immunoprecipitation assay, inferred by curator [GTRD, ReMap, TRED]; PMID 29126285, 27924024, 17202159
- AKR1B1 (aldo-keto reductase family 1 member B): chromatin immunoprecipitation assay, inferred by curator [GTRD, TRED]; PMID 27924024, 17202159
- SLC10A2 (solute carrier family 10 member 2): inferred by curator [TRED]; PMID 17202159
- RPTOR (regulatory associated protein of MTOR complex 1): chromatin immunoprecipitation assay, inferred by curator [GTRD, HTRI, ReMap, TRRUST]; PMID 29126285, 27924024, 21060808, 29087512, 22900683
- SLC5A5 (solute carrier family 5 member 5): inferred by curator [TRED]; PMID 17202159
- FOXC1 (forkhead box C1): chromatin immunoprecipitation assay, inferred by curator [GTRD, IntAct_via_DoRothEA, ReMap]; PMID 24234451, 29126285, 27924024, 25303530
- HNF4A (hepatocyte nuclear factor 4 alpha): inferred by curator [TRED, TRRUST]; PMID 11585914, 17202159, 29087512
- HSD17B2 (hydroxysteroid 17-beta dehydrogenase 2): chromatin immunoprecipitation assay, electrophoretic mobility shift assay, inferred by curator [GTRD, HTRI, TRRUST]; PMID 18270252, 27924024, 29087512, 17538076, 22900683
- CRABP2 (cellular retinoic acid binding protein 2): inferred by curator [ORegAnno, PAZAR, TRED]; PMID 17202159, 18971253, 26578589
